Gene set: PMC5189935-pmed.1002201.s013.xlsx-HR HER2- Amplification-18P11 21 ERBB2
Species: Homo sapiens
Database: Enrichr library Rummagene kinases
Study: PMC5189935
Set type: gene sets mined from supplementary tables of open-access papers
Resource: https://rummagene.com/

Genes (14):
LDLRAD4, PTPN2, CEP76, MIMS1, SEH1L, RNMT, MC5R, SPIRE1, ROCK1, PSMG2, AFG3L2, PRELID3A, MC2R, CEP192
